Organism: Mus musculus
Source: miEAA, miRWalk GO mature

microRNAs (6):
- mmu-miR-181a-5p
- mmu-let-7b-5p
- mmu-miR-301b-3p
- mmu-miR-340-5p
- mmu-miR-19b-3p
- mmu-miR-26a-5p

microRNA set: GO0071108 protein k48 linked deubiquitination
